microRNA set: GO0070141 response to uv a
Species: Homo sapiens
Database: miEAA, miRWalk GO mature

microRNAs (54):
hsa-let-7a-5p, hsa-let-7b, hsa-let-7b-5p, hsa-let-7f-5p, hsa-miR-1-3p, hsa-miR-106b-5p, hsa-miR-125b-5p, hsa-miR-128-3p, hsa-miR-133a-3p, hsa-miR-133b, hsa-miR-143-3p, hsa-miR-146a-5p, hsa-miR-149-3p, hsa-miR-155-5p, hsa-miR-15a-5p, hsa-miR-15b-5p, hsa-miR-16-1-3p, hsa-miR-16-5p, hsa-miR-17-5p, hsa-miR-183-5p, hsa-miR-185-5p, hsa-miR-193b-3p, hsa-miR-195-5p, hsa-miR-196a-5p, hsa-miR-19a-3p,
hsa-miR-19b-1-5p, hsa-miR-20a-5p, hsa-miR-21-5p, hsa-miR-26b-5p, hsa-miR-27a-3p, hsa-miR-296-5p, hsa-miR-301b-3p, hsa-miR-302a-3p, hsa-miR-302b-3p, hsa-miR-302c-3p, hsa-miR-302d-3p, hsa-miR-30a-5p, hsa-miR-335-5p, hsa-miR-338-3p, hsa-miR-34a-5p, hsa-miR-34b-3p, hsa-miR-365a-3p, hsa-miR-374b-5p, hsa-miR-424-5p, hsa-miR-425-5p, hsa-miR-449a, hsa-miR-451a, hsa-miR-503-5p, hsa-miR-520b-3p, hsa-miR-542-5p,
hsa-miR-7-5p, hsa-miR-9-5p, hsa-miR-92a-3p, hsa-miR-93-5p
